xeroderma pigmentosum variant type
Xenopus laevis, Alliance of Genome Resources disease annotations

A xeroderma pigmentosum characterized by normal DNA excision repair, but defective postreplication repair that has material basis in mutations in the POLH gene on chromosome 6p21.1.

Identifier: DOID:0110847
Synonyms: Photosensitivity with defective DNA synthesis; Xeroderma pigmentosum with normal DNA repair rates; XPV
Parent terms: is a xeroderma pigmentosum
Evidence codes: IEA electronic annotation

Associated genes (1):
- polh.S (polymerase (DNA directed), eta S homeolog): implicated via orthology, IEA based on POLH (Hsa)
